Organism: Homo sapiens
Source: ChEA3 tissue library, heart
Content: genes co-expressed with the factor in samples of this tissue

Co-expressed genes (300):
FCHO2, SEPSECS, RASSF9, TCAIM, PEX13, APPL1, DPP8, TRAPPC6B, FAABTP, PCGF5, NADK2, KIF5B, IBTK, ZYG11B, CPNE3, OXR1, CLK4, TMEM170B, CHIC1, XIAP, ZNF770, FBXL3, PIK3CA, LYRM7, ZMYND11,
STX7, NR3C1, ARL14EP, STXBP3, TRUB1, JMY, OPA1, ZFP91, EFCAB7, SECISBP2L, LMBRD2, RCOR3, NEK1, UBR3, ZBED8L, RAB30, PTCD2, SLC25A46, CGGBP1, MAP4K3, GSAP, SOS2, CCSER2, ARHGAP12, ATE1,
UFL1, AKAP11, ZHX1, TMEM106B, SPIRE1, PLEKHF2, TRMT13, TENT2, RNF19A, ZDHHC17, PPP2R3A, KIF3A, ZNF181, NAPEPLD, AP5M1, MFN1, FHIP2A, PRMT3, SMIM13, NAA30, SGCB, FBXL17, BIVM, FBXO3, MTMR6,
TAPT1, BICRAL, FBXO28, ZNF41, SLC25A40, PPP2R5C, LYSMD3, MTMR9, ARL15, CAPN7, STYX, KTN1, DDHD2, PRELID3B, ZNF25, PJA2, BBS10, GNPDA2, TUBE1, VPS36, FPGT, KATNAL1, CFAP418, ZC3H12C, MTRF1,
ZMYM6, FNIP1, TRMT1L, SETDB2, STAM2, QRSL1, USP25, PPP1CB, TMEM47, ATP8A1, SLC30A9, KPNA4, FAM8A1, TMEM67, DENND1B, FASTKD2, SNRNP48, PHLDB2, PTER, CEP20, ATAD1, PURA, COG5, SNX13, UBE4A,
GTPBP10, MMGT1, CEP85L, IPO8, GUF1, MDFIC, RBM18, ATG14, ZNF542P, TOMM70, IKZF5, LIG4, EXOC5, YIPF6, MORC3, ZMYM5, MINDY2, LANCL1, UBR1, KCTD9, EXOC8, NBN, IPO7, FOXN2, GCFC2,
EXOC1, CPEB3, VWA8, NR3C2, PDIK1L, KBTBD2, ZBTB44, ZFR, ATXN1, KLHDC10, DCTN4, SYNJ1, MAP3K2, NT5C3A, ZNF585B, TAOK3, ZNF449, PHF10, ZNF615, RCBTB1, SLC12A6, RBL2, ZNF12, KPNA3, ZCCHC4,
TSTD2, SAMD8, CUL4A, MSANTD4, SLC35F5, MKLN1, VAMP4, TRAPPC8, TTC14, MARCHF6, GPR155, GZF1, CLPX, AGBL3, DDX59, APOOL, CAMSAP2, SLC25A36, OTUD4, CCDC121, C9orf72, HOMER1, SCAF11, ARL8B, KLHL24,
PRKAA2, POLR2M, RIC8B, USP46, SERINC1, PCMTD1, PDE1C, ARMC1, RAVER2, ZNF491, CUL5, DDX60, FBXW7, FASTKD1, CNEP1R1, BRD10, SPG11, MICU3, AGGF1, ZNF224, OGA, RBAK, EPC2, LNPK, HEATR5B,
SH3GLB1, RB1CC1, TRIM23, UBR2, ZNF33A, OTUD6B, RCHY1, ZBTB6, AFG1L, PUS10, CLIP4, RP11-835E18.4, ERGIC2, KLHL7, ARL5A, ABCD3, HCFC2, ATRX, FAM120A, USP38, BLZF1, MBLAC2, CEP44, LYRM2, IFIT5,
THAP1, TEAD1, ZFYVE16, CCDC126, RNF146, ZNF248, RP11-213G2.3, RAB33B, ITCH, TMEM131, PLD1, STRN3, TMOD2, LNPEP, EEA1, TBK1, RABEP1, VPS8, HBS1L, TIGD7, RNF180, TSNAX, LRRC40, MOB1B, NPHP3,
RSPH3, AGTPBP1, BMPR2, ZBTB41, NHLRC2, FAM217B, MEF2A, ARFGEF2, DCUN1D4, LATS1, HECTD1, PCMTD2, ATP11B, ZNF654, SOCS4, NDUFS1, FAM76A, RNF13, SESN1, ZFP3, PEX12, LRPPRC, RNF11, MRPS30, AGL

Transcription factor: NR1D2 (nuclear receptor subfamily 1 group D member 2)
